# tRNA (guanosine(9)-N1)-methyltransferase activity

Organism: Rattus norvegicus
Source: Gene Ontology annotations
Aspect: molecular function
Evidence codes: IEA electronic annotation; ISO sequence orthology; ISS sequence or structural similarity

Catalysis of the reaction: guanosine9 in tRNA + S-adenosyl-L-methionine = H+ + N1-methylguanosine9 in tRNA + S-adenosyl-L-homocysteine.

Genes annotated directly (3):
- Trmt10a (tRNA methyltransferase 10A): enables, IEA; ISS; ISO
- Trmt10b (tRNA methyltransferase 10B): enables, IEA; ISS; ISO
- Trmt10c (tRNA methyltransferase 10C, mitochondrial RNase P subunit): enables, IEA; ISS; ISO

Identifier: GO:0052905
Synonyms: tRNA (guanine(9)-N(1))-methyltransferase activity; tRNA (guanosine(9)-N(1))-methyltransferase activity; tRNA (guanosine(9)-N1-)-methyltransferase activity
Parent terms: is a tRNA (guanine) methyltransferase activity
